# ubc

Organism: Homo sapiens
Source: Harmonizome dataset GeneRIF Biological Term Annotations
Set type: biological term
Association: gene-biological term associations from literature-supported statements describing functions of genes
Measurement: association by literature curation

ubiquitin C. This gene represents a ubiquitin gene, ubiquitin C. The encoded protein is a polyubiquitin precursor. Conjugation of ubiquitin monomers or polymers can lead to various effects within a cell, depending on the residues to which ubiquitin is conjugated. Ubiquitination has been associated with protein degradation, DNA repair, cell cycle regulation, kinase modification, endocytosis, and regulation of other cell signaling pathways. [provided by RefSeq, Aug 2010] (NCBI Entrez Gene Database, 7316)

Genes (6):
- POLG2 (DNA polymerase gamma 2, accessory subunit)
- UBE2V2 (ubiquitin conjugating enzyme E2 V2)
- UBC (ubiquitin C)
- IGFBP3 (insulin like growth factor binding protein 3)
- UBE2N (ubiquitin conjugating enzyme E2 N)
- OGG1 (8-oxoguanine DNA glycosylase)
